# PMC8208823-mmc2.xlsx-CDX2-KO Mesenchymal DEG-feature CDX2

Organism: Homo sapiens
Source: Enrichr library Rummagene transcription factors
Set type: gene sets mined from supplementary tables of open-access papers
Resource: https://rummagene.com/

Genes (1253):
ABCC9, ABRACL, ACAT2, ACTB, ACTG2, ACTN1, ACTR10, ACTR2, ACTR3, ACVR2A, ADAM12, ADAM19, ADAM28, ADAM9, ADAMTS1, ADGRA2, ADGRD1, ADGRL2, ADGRL3, ADM, AFDN, AGO3, AGPAT4, AGPS, AIF1,
AK4, AK4P3, AKAP11, AKAP12, ALCAM, ALDH1A1, ALDH1A3, ALDOC, ALYREF, ANAPC5, ANGPTL2, ANKH, ANKRD11, ANKRD12, ANXA1, ANXA2, ANXA2P2, ANXA5, ANXA6, ANXA7, AP2M1, AP2S1, APLP1, APMAP, APP,
APRT, ARF1, ARF3, ARF4, ARG2, ARHGAP1, ARHGAP29, ARHGDIB, ARHGEF40, ARL16, ARL3, ARL4A, ARL4C, ARL5B, ARL6IP5, ARPC1A, ARPC1B, ARPC2, ARPC3, ARPC5, ARPC5L, ARRDC3, ARRDC4, ASAP2, ASPN,
ATG101, ATOX1, ATP1A1, ATP1B1, ATP1B3, ATP2A2, ATP2B4, ATP5F1A, ATP5F1B, ATP5F1C, ATP5F1E, ATP5F1EP2, ATP5MC1, ATP5MC3, ATP5ME, ATP5MF, ATP5MK, ATP5PD, ATP5PF, ATP6V0E1, ATP6V1D, ATP6V1E1, ATP6V1F, ATRNL1, BAG1,
BANF1, BAX, BCAP29, BCL11A, BEND5, BID, BLOC1S1, BLOC1S2, BLVRA, BMERB1, BMPR2, BNIP3, BNIP3L, BOLA3, BST2, BTG1, BTG2, BUD23, BZW1, C1QBP, C1R, C1S, C7, CA9, CADM1,
CALD1, CALM1, CALM2, CALM3, CALR, CALU, CAMLG, CAMTA1, CAP1, CAPN2, CAPZB, CAST, CAV1, CAVIN1, CAVIN3, CCAR1, CCDC25, CCDC50, CCDC68, CCL2, CCN1, CCN4, CCNB1IP1, CCND1, CCND2,
CCNG1, CCNG2, CCNL1, CCPG1, CCT2, CCT3, CCT5, CCT6A, CD151, CD276, CD4, CD44, CD59, CD63, CD69, CD70, CD9, CDC123, CDC42, CDH2, CDH6, CDKN1C, CDKN2A, CDKN2B, CEBPD,
CELF2, CFAP298, CFH, CFL1, CHCHD1, CHCHD10, CHCHD2, CHCHD2P9, CHD4, CHD9, CHMP3, CHRM2, CHST15, CIAO2B, CISD1, CISD2, CITED2, CKAP4, CKLF, CLDN11, CLIC1, CLIC4, CLINT1, CLMP, CLPTM1L,
CLTA, CLTC, CMC2, CMIP, CMPK1, CNIH4, CNN3, CNPY2, COL1A1, COL3A1, COL4A1, COL4A2, COL8A1, COL9A1, COL9A3, COLEC10, COMMD1, COMMD7, COPB2, COPG1, COPRS, COPS3, COPS6, COPS9, COPZ2,
COTL1, COX14, COX17, COX20, COX4I1, COX5A, COX5B, COX6A1, COX6B1, COX7A2, COX7A2P2, COX8A, CPE, CPED1, CRABP2, CRISPLD2, CSNK2B, CSRP1, CST3, CSTB, CTHRC1, CTNNAL1, CTNNBIP1, CTSA, CTSB,
CTSC, CTSK, CTSZ, CTTN, CUTA, CXCL5, CXCL6, CXXC5, CYB5R3, CYCS, CYP1B1, CYSTM1, DAB2, DACH1, DAD1, DAP, DARS1, DBI, DBN1, DCAF13, DCBLD2, DCN, DCTN2, DCTN3, DCUN1D5,
DDAH2, DDIT4, DDOST, DDR2, DDX17, DDX21, DDX24, DDX46, DECR1, DEF8, DEGS1, DHRS3, DHX29, DHX9, DIO2, DKK3, DLC1, DLK1, DLL1, DNAJA1, DNAJB11, DNAJB6, DNAJC10, DNAJC15, DNAJC3,
DNAJC8, DNMT1, DOCK9, DPP10, DPYSL2, DPYSL3, DRAP1, DSEL, DSP, DST, DSTN, DTD1, DUSP1, DYNC1H1, DYNC1LI1, DYNLL1, EBF1, EBNA1BP2, EBPL, EDNRA, EDNRB, EEF1A1, EEF1A1P5, EEF1E1, EFNA5,
EFNB2, EGFR, EGLN1, EGLN3, EGR1, EGR2, EGR3, EIF2S1, EIF2S2, EIF3A, EIF3E, EIF3I, EIF3J, EIF3K, EIF4A2, EIF4B, EIF4E, EIF4E2, EIF4EBP1, EIF4G1, EIF4G2, EIF5A, EIF5AL1, EIF5B, ELK3,
ELOB, ELOC, EMC10, EMC6, EMC7, EMP1, ENAH, ENO1, ENO2, ENPP1, ENTPD1, ENY2, ERCC1, ERGIC2, ERH, ERLEC1, ERO1A, ESD, ETF1, ETS2, ETV1, F2RL1, F2RL2, FABP1, FABP5,
FABP5P3, FAM107B, FAM13A, FAM162A, FAM177A1, FAM229B, FAP, FAT4, FBLIM1, FBLN5, FBN1, FBXO32, FDPS, FDX1, FGF7, FGFR1, FGFR2, FH, FHL2, FIS1, FKBP10, FKBP14, FKBP1A, FKBP1C, FKBP2,
FKBP3, FLT1, FLYWCH2, FN1, FNBP1, FNDC3B, FOS, FOSB, FOSL2, FOXC1, FOXC2, FOXD1, FOXF1, FOXF2, FOXG1, FOXN3, FOXP1, FOXP2, FRMD4A, FRZB, FSCN1, FST, FSTL5, FURIN, FZD7,
GABARAP, GADD45A, GADD45GIP1, GAL, GALNT1, GAP43, GAS7, GASK1B, GCSH, GDNF, GFPT2, GGCT, GHITM, GHR, GLIPR1, GLO1, GLRX2, GLRX3, GLRX5, GNAI2, GNB1, GNG12, GNG2, GOLIM4, GORASP2,
GPC6, GPI, GPX7, GPX8, GREM2, GSN, GSPT1, GSTO1, GSTP1, GTF2A2, GTF3A, GTF3C6, GTPBP4, GUCY1B1, H1-0, H2AZ1, H2AZ2, H3-3A, H3-5, HAND1, HAND2, HAX1, HDDC2, HDGFL3, HDLBP,
HEBP2, HEG1, HES1, HIF3A, HIGD1A, HIKESHI, HILPDA, HINT2, HM13, HMCN1, HMGA1, HMGA2, HMGB1, HMGN1, HNRNPA1, HNRNPA1L2, HNRNPA1L3, HNRNPAB, HNRNPM, HOPX, HS2ST1, HSBP1, HSP90AA1, HSP90AA4P, HSP90B1,
HSP90B2P, HSPA4, HSPA5, HSPA8, HSPB1, HSPE1, HSPH1, HTRA1, HYAL2, HYOU1, IARS1, ID1, ID2, ID3, ID4, IDH2, IER2, IER3, IER3IP1, IFI27, IFI27L1, IFI27L2, IFITM2, IFITM3, IFT20,
IFT22, IFT57, IGDCC4, IGF2BP2, IGFBP6, IGFBP7, IKBIP, ILF2, INHBA, INSIG2, IRF2BP2, IRS1, ISCU, ITGA1, ITGA11, ITGA2, ITGA4, ITGAE, ITGB1, ITGB1BP1, ITPA, JPT1, JTB, JUN, JUNB,
JUND, JUP, KCNJ8, KCTD12, KDELR2, KDELR3, KDM3A, KIF5B, KMT2E, KPNB1, KRAS, KRT10, KRT18, KRT8, KRTCAP2, KTN1, LAMP1, LAMTOR1, LAMTOR2, LAP3, LAPTM4B, LARP6, LGALS1, LGALS3, LGMN,
LHFPL2, LIMA1, LITAF, LOX, LOXL1, LOXL2, LRP10, LRPAP1, LRRC17, LRRC59, LRRFIP1, LSM1, LSM10, LSM3, LTBP1, LTBP2, LUM, LXN, LYPLA1, MAB21L2, MACROH2A1, MAF, MAGOHB, MALL, MANF,
MAP1B, MAP1LC3B, MAP1LC3B2, MAP3K20, MAP4, MAP4K4, MAP7D1, MARCKSL1, MATCAP1, MBNL1, MCFD2, MCL1, MDH2, MEF2C, MEIS1, MESD, MEST, METTL5, MFAP2, MFAP4, MGP, MGST1, MGST3, MICAL2, MICOS10,
MIEN1, MITF, MLEC, MLF2, MLLT11, MLXIP, MMP11, MMP14, MMP16, MNDA, MORN2, MOXD1, MPC2, MPDZ, MPRIP, MPZL1, MRAS, MRC2, MTCH1, MTCH2, MTDH, MXI1, MXRA8, MYDGF, MYH10,
MYL12A, MYL12B, MYL6, MYO1D, MYO6, MZT2A, MZT2B, N4BP2L2, NAA11, NAA38, NACA, NAMPT, NANS, NAP1L1, NAXE, NCOR1, NDRG1, NDUFA12, NDUFA2, NDUFA8, NDUFAB1, NDUFAF2, NDUFAF3, NDUFAF8, NDUFB1,
NDUFB10, NDUFB2, NDUFB3, NDUFB4, NDUFB6, NDUFB8, NDUFB9, NDUFC2, NDUFC2-KCTD14, NDUFS5, NDUFS6, NECTIN2, NEDD8, NENF, NES, NET1, NEXN, NFIC, NFKBIA, NFKBIZ, NHP2, NID1, NIFK, NKTR, NME1,
NME4, NNMT, NOL7, NOMO1, NOMO2, NOMO3, NOP10, NOP56, NOX4, NPM1, NPR3, NQO1, NR2F1, NR4A1, NT5DC2, NT5E, NTM, NUAK1, NUCB2, NUDT5, NUP58, NUTF2, OAT, OAZ1, OCIAD2,
OGA, OLA1, OPTN, ORMDL1, ORMDL2, OSBPL9, OSMR, OST4, P2RY1, P3H1, P4HA1, P4HB, PA2G4, PABPC1, PABPC3, PAFAH1B2, PALLD, PAMR1, PAPPA, PAPSS2, PARK7, PBX3, PCDH18, PCMT1, PCNA,
PCOLCE, PCSK6, PDAP1, PDCD10, PDCD2, PDCD5, PDE1A, PDE4D, PDE5A, PDGFRA, PDGFRB, PDIA3, PDIA4, PDK1, PDLIM1, PDLIM2, PDLIM3, PDLIM5, PDPN, PEG10, PERP, PFDN1, PFDN2, PFDN4, PFN1,
PGP, PHF20L1, PHF3, PHGDH, PHIP, PHLDA2, PHLDB2, PIAS2, PIK3R1, PJA2, PKIB, PKIG, PKM, PLAGL1, PLAT, PLAUR, PLIN3, PLN, PLOD1, PLOD2, PMEPA1, PNISR, PNRC1, POLR2F, POLR2K,
POLR2L, POMP, PON2, POP7, POSTN, PPA1, PPFIA4, PPFIBP1, PPIB, PPIC, PPM1G, PPP1R14B, PPP2CA, PPP3CA, PPP4C, PRAG1, PRDX1, PRDX5, PRDX6, PRELID1, PRKAR2B, PRKDC, PROS1, PRPF40A, PRRX1,
PRSS23, PSAP, PSMA1, PSMA2, PSMA3, PSMA4, PSMA5, PSMA7, PSMB1, PSMB2, PSMB3, PSMB4, PSMB5, PSMB6, PSMB7, PSMC1, PSMC2, PSMC4, PSMC5, PSMD1, PSMD11, PSMD12, PSMD13, PSMD14, PSMD2,
PSMD4, PSMD6, PSMD7, PSMD8, PSME2, PSMG1, PTCH1, PTEN, PTGES, PTGIS, PTGS2, PTMS, PTP4A1, PTPMT1, PTPRF, PTPRM, PXDC1, PYCR1, PYHIN1, PYURF, RAB10, RAB18, RAB27B, RAB2A, RAB31,
RAB32, RAB34, RAB5C, RAB5IF, RAB7A, RAC1, RAI14, RALA, RAN, RANBP1, RAP1B, RAP1BL, RARRES1, RBM5, RBP1, RBPJ, RBPMS, RBX1, RCAN1, RCAN2, RCC2, RCN1, RDH10, RDX, REEP3,
REEP5, RER1, REXO2, RGS1, RGS10, RGS17, RGS5, RHEB, RHOA, RHOBTB3, RHOC, RHOJ, RHOQ, RHOU, RLF, RNF103-CHMP3, RNF115, RNF150, RNF24, RNMT, ROMO1, RORA, RPL22L1, RPN1, RPN2,
RPS19BP1, RRAGA, RRAS, RRBP1, RRP36, RSPO3, RSU1, RTCB, RTF2, RTL8A, RTL8B, RTL8C, RTRAF, RUNX1, RUNX1T1, RWDD1, S100A11, S100A13, S100A16, S100A4, S100A6, SACS, SAE1, SAR1A, SAR1B,
SBDS, SCD, SDC2, SEC11A, SEC11C, SEC13, SEC22B, SEC23A, SEC61B, SEC62, SELENOF, SELENOH, SELENOM, SELENOP, SELENOS, SELENOT, SELENOW, SEM1, SEMA3A, SEMA4B, SEMA6D, SERF2, SERP1, SERPINE1, SERPINH1,
SESTD1, SF3B5, SF3B6, SFPQ, SFRP4, SGCB, SGCD, SGK1, SH3BGRL3, SH3BP5, SH3GLB1, SIX1, SKA2, SKIL, SKP1, SLC16A1, SLC1A5, SLC20A1, SLC25A36, SLC2A1, SLC2A14, SLC2A3, SLC35B1, SLC38A2, SLC39A14,
SLC39A6, SLC4A4, SLC5A3, SLFN5, SLIRP, SLIT3, SLITRK6, SMAD9, SMIM10L1, SMIM12, SMIM3, SMOC2, SMYD3, SNCA, SNF8, SNRPB, SNRPD1, SNRPD3, SNRPF, SNRPG, SNRPGP15, SNRPN, SNU13, SNURF, SNX7,
SOCS3, SOD1, SOX4, SOX9, SPAG7, SPARC, SPARCL1, SPATS2L, SPCS1, SPCS2, SPINK1, SPOCD1, SPON2, SPP1, SPRY1, SPTAN1, SPTBN1, SQSTM1, SRA1, SRI, SRM, SRP14, SRP19, SRPRA, SRPRB,
SRSF2, SRSF5, SRSF9, SSB, SSBP1, SSBP3, SSR1, SSR2, SSR3, SSU72, STC1, STIP1, STK17B, STMP1, STOM, STOML2, STRAP, STXBP1, SUCNR1, SUGT1, SULF1, SUMO1, SUN1, SURF4, SVEP1,
SVIL, SVIP, SYNCRIP, SYNJ2, SYNPO, SYNPO2, SYT1, TAF10, TAF9, TAGLN, TAGLN2, TALDO1, TAX1BP3, TBCB, TCF21, TCF7L2, TCIM, TDG, TEK, TENM3, TENT5A, TET1, TFPI, TGFB1I1, TGFB2,
TGFBI, TGFBR3, TGOLN2, THBS1, THBS2, THOC7, THSD7A, THY1, TIA1, TIMCC, TIMM10, TIMM17A, TIMM8B, TIMMDC1, TIMP2, TIMP3, TKT, TLN1, TM4SF1, TMA7, TMA7B, TMCO1, TMED2, TMED3, TMED9,
TMEM126A, TMEM165, TMEM167A, TMEM176A, TMEM176B, TMEM179B, TMEM219, TMEM230, TMEM45A, TMEM50A, TMSB10, TNC, TNFAIP6, TNFRSF10A, TNFRSF10B, TNFRSF10C, TNFRSF10D, TNFRSF12A, TNRC6B, TOMM20, TOP1, TP53, TP53RK, TPBG, TPGS2,
TPM1, TPM2, TPM3, TPM4, TPT1, TPT1P8, TRAPPC1, TRAPPC3, TRAPPC4, TRERF1, TRIR, TRMT112, TSC22D1, TSHZ2, TSLIG1, TSLIG3A, TSPAN13, TSPAN3, TSPAN5, TSPO, TTC1, TUBA1B, TUBA1C, TUBB, TUBB2A,
TUBB2B, TUBB4B, TUBB6, TUSC3, TWIST1, TXN, TXNDC17, TXNDC5, TXNDC9, TXNIP, TXNL4A, TXNRD1, UACA, UBB, UBE2D2, UBE2F, UBE2I, UBE2J1, UBE2K, UBE2L3, UBE2L5, UBE2N, UBE2NL, UBL5, UBLCP1,
UBXN1, UCHL1, UCHL3, UFD1, UGCG, UGDH, UNC5B, UNC5C, UQCC2, UQCC5, UQCR10, UQCR11, UQCRFS1, UQCRFS1P1, UQCRQ, USP14, VASP, VCAN, VCP, VDAC1, VEGFA, VMP1, VPS29, WDR1, WDR45B,
WDR83OS, WIPI1, WLS, WSB1, XRCC5, XRCC6, YBX1, YIPF3, YIPF5, YKT6, YWHAB, YWHAE, YWHAH, YWHAQ, YWHAZ, ZC3H15, ZFHX3, ZFHX4, ZFP36, ZFP36L1, ZFP36L2, ZMIZ1, ZMYM2, ZNF292, ZNF395,
ZNF518A, ZNF706, ZNHIT1

Study: PMC8208823
